Shu complex
Homo sapiens, HGNC gene groups

References: PMID:40345587.

Identifier: HGNC group 3657

Members (3):
- SPIDR (scaffold protein involved in DNA repair)
- SWSAP1 (SWIM-type zinc finger 7 associated protein 1)
- ZSWIM7 (zinc finger SWIM-type containing 7)
